formally
Homo sapiens, Harmonizome dataset GeneRIF Biological Term Annotations

Set type: biological term
Association: gene-biological term associations from literature-supported statements describing functions of genes
Measurement: association by literature curation

Genes (7):
- DPYD (dihydropyrimidine dehydrogenase)
- ERBB2 (erb-b2 receptor tyrosine kinase 2)
- TP53 (tumor protein p53)
- EGLN1 (egl-9 family hypoxia inducible factor 1)
- CAPRIN1 (cell cycle associated protein 1)
- TYMS (thymidylate synthetase)
- DYSF (dysferlin)
